Organism: Homo sapiens
Source: GenCC gene-disease validity submissions

Genes (1):
- MAB21L2 (mab-21 like 2): moderate (semidominant, Ambry Genetics); moderate (autosomal dominant, Ambry Genetics); definitive (autosomal dominant, ClinGen) PMID:24906020 PMID:25719200; strong (autosomal dominant, Labcorp Genetics (formerly Invitae)) PMID:15385160 PMID:24906020; 4 more

Disease: colobomatous microphthalmia-rhizomelic dysplasia syndrome
Identifier: MONDO:0014380
